microRNA set: mitochondrial outer membrane
Species: Homo sapiens
Database: miEAA, miRPathDB GO Cellular component mature

microRNAs (23):
- hsa-miR-519d-3p
- hsa-miR-877-5p
- hsa-miR-378a-3p
- hsa-miR-448
- hsa-miR-106a-5p
- hsa-miR-6874-3p
- hsa-miR-20a-5p
- hsa-miR-148b-5p
- hsa-miR-19b-3p
- hsa-miR-5000-5p
- hsa-miR-4275
- hsa-miR-34a-5p
- hsa-miR-106b-5p
- hsa-miR-181b-5p
- hsa-miR-19a-3p
- hsa-miR-221-3p
- hsa-miR-26a-5p
- hsa-miR-20b-5p
- hsa-miR-17-5p
- hsa-miR-93-5p
- hsa-miR-1537-3p
- hsa-miR-301b-3p
- hsa-miR-99a-5p
